Organism: Mus musculus
Source: Gene Ontology annotations
Aspect: biological process
Evidence codes: ISS sequence or structural similarity

Genes annotated directly (1):
- Rab13 (RAB13, member RAS oncogene family): involved in, ISS

GO term: trans-Golgi network to recycling endosome transport
The directed movement of substances, in membrane-bounded vesicles, from the trans-Golgi network to the recycling endosomes.
Identifier: GO:0044795
Parent terms: is a endosomal transport
